Purkinje cells, Brain
Pan troglodytes, singleCellBase

Papers: Single-cell-resolution transcriptome map of Human, chimpanzee, bonobo, and macaque brains
Tissue: Brain

Markers, PMID 32424074 (4):
- CALB1 (calbindin 1)
- LMO7 (LIM domain 7)
- NECAB2 (N-terminal EF-hand calcium binding protein 2)
- PCP4 (Purkinje cell protein 4)
